PMC6680978 F4
Homo sapiens, Enrichr library PFOCR Pathways 2023

Study: PMC6680978
Set type: genes read from a pathway figure of a published paper
Resource: https://pfocr.wikipathways.org/

Genes (22):
ALDOC, YWHAG, HK2, ELAVL1, PRKAA2, ALDOA, PIGQ, CREBBP, PGAM2, PDE10A, GPI, PDK1, PHKG1, PDE4A, TGFBR2, SMAD4, ENO2, PFKM, PIK3C2G, TPI1, PRKAR1A, PFKL
